serous gland epithelial component
Mus musculus, Alliance of Genome Resources curated wild-type expression

Identifier: EMAPA:25090
Parent terms: part of nasal cavity epithelium
Aspect: anatomical structure

Genes expressed here (1):
- Ptprk (protein tyrosine phosphatase receptor type K): (TS26, RNA in situ) PMID:9510027
